microRNA set: Hic2
Species: Mus musculus
Database: miEAA, miRTarBase mature

microRNAs (3):
mmu-let-7b-5p, mmu-miR-149-5p, mmu-miR-24-3p
